Organism: Danio rerio
Source: Gene Ontology annotations
Aspect: biological process
Evidence codes: IBA biological aspect of ancestor; IEA electronic annotation; ISS sequence or structural similarity

Genes annotated directly (4):
- adrm1: involved in, ISS
- psmd11b: involved in, ISS
- psmd11a: involved in, ISS
- psmg2: involved in, IBA

Genes annotated directly: involved in, IEA (4):
ecpas, psmd5, psmg1, psmg4

Further genes annotated to more specific terms (1):
psmd9

GO term: proteasome assembly
The aggregation, arrangement and bonding together of a mature, active proteasome complex.
Identifier: GO:0043248
Synonyms: proteasome complex assembly; proteasome maturation
Parent terms: is a protein-containing complex assembly
Child terms with annotated genes: proteasome regulatory particle assembly (1); proteasome core complex assembly (1)
